Set: OE33
Species: Homo sapiens
Database: Harmonizome dataset Achilles Cell Line Gene Essentiality Profiles
Set type: cell line
Association: gene-cell line associations by sensitivity of cell line to gene knockdown
Measurement: relative cell proliferation

Increased fitness (165):
DDX52, KDM4C, PSMB3, RABIF, LGI1, CKAP5, CHD5, SLC37A1, NIN, MEF2C, POLA2, ZNF407, EMSY, TUBD1, PPIL1, TSC22D2, FABP1, PTDSS1, INKA2, SENP3, FOXD2, G6PC2, PGM5, LTB, UNC5C,
AFF4, ZNF148, SLC26A11, SULT1C4, CDKL4, ADAMTS6, MAN2B2, DDX50, INPP4B, LRPPRC, ELAC1, SRBD1, OR2L3, DCP1A, MTHFD1L, NCOA2, OR3A1, NAA38, PSMD3, TAF1B, PER2, GTF3C3, PSMC2, MMP24, NES,
SMARCA1, FLCN, NUP54, MDC1, HK3, FAT2, ZNF92, DHX36, SLC6A10P, RIMS3, SNRPB2, ZIC5, SIN3A, CANX, TAOK1, HASPIN, CAMK2G, YPEL2, SLC39A13, USP21, ETV6, USP37, RAF1, GALNT6, PCDHB9,
HCN1, PRDM7, SRY, CPA2, NFYB, KYNU, PRB4, SPDEF, TIGD6, PAWR, SPR, H2AZ1, GNAI2, HOXA10, MID1, SLC6A18, PDHB, ALG1L2, ATR, IFNA17, KDM4A, ARG2, OXCT2, SMAD4, LOC100506859,
TIPRL, ZNF568, TOPORS, MMD2, CHST12, ABHD14A, ZWILCH, CRYBB1, CCNC, SNX1, BRI3, SIAH3, CALN1, AGA, ZNF25, GAD2, SLC34A3, NRL, TFAP2E, ZNF426, ZNF43, CDK2, GPR183, CEBPD, DNA2,
DNAJC12, ARSL, UBQLN1, DBH, ATF4, BRWD1, SNAPC4, THAP12, IRAK4, BRD8, SERPINA2, TAS2R60, INTS6, DNAJC7, LSM1, ADAMTS1, INHBB, FBXO34, ICMT, NUP58, SLC6A9, ACSL6, RAB11A, FRK, PRKCQ,
RDH5, CLASRP, ATP10A, IGFBP5, LPAR1, PRKN, ASNS, DDX41, CDH6, GALE, SFSWAP, AKT3, ZNF792, POLR2J4, PSMB5

Decreased fitness (172):
ARAP3, GALNT3, CD58, RAB1B, CLEC4F, STK32A, PGF, PTPRF, EPHA4, METRN, PAQR5, AQP12A, ZNF135, ZBTB22, MKX, TAF11, MET, NEK1, SLC4A7, FBN2, RAB28, TFG, SLC16A7, NUCKS1, TRAF3,
AUP1, VAPA, DLG4, JUP, UBR2, GALR2, LAMA2, NFRKB, MAPK4, SLC18B1, H4C5, RETSAT, CALM2, FGF8, MAP4K2, LGSN, CST2, DLK2, PPP2R2D, ACTL8, RHOV, AKR7A2P1, DRD4, EPS15L1, GGPS1,
DOCK2, POLA1, XYLT2, COL7A1, FIP1L1, MXRA5, HECTD1, KIFC1, CYBA, TREML2, KCNJ11, SEMA7A, GLYCTK, ANTXR1, IL17RC, SOX10, HOXA9, NME7, LEFTY2, CYSLTR1, GFPT1, ZNF587, UCK2, GRHL2, ATF7,
KHDRBS1, MED12, MTMR14, PZP, FCGR1A, ARHGAP29, GALNT13, TRHR, TIRAP, ZNF573, MED9, UBE2A, CYB561, FGF3, PFAS, PRDM4, MCTP1, EHMT1, FFAR3, RNF145, OR1B1, OR6B3, CLCNKB, CIB2, GRIA2,
GDF11, ZNF707, PTPN11, TPSG1, CBR3, CDK9, NCS1, MS4A6A, GTF3C4, HNF1B, CCL25, CLK1, TSHZ1, RHEB, ZNF200, PPP2R5A, LPP, OR2L13, DELEC1, ZSCAN10, DHX15, MED26, RAB10, BBOX1, SEC24B,
GAB1, ENTPD3, UCP3, TBC1D9B, ABCB11, DNAJC6, XPNPEP3, TCEA3, EFHD1, PLAGL2, KAT5, TFPI, GEMIN2, ROBO3, CYLD, PHAX, ME2, HLA-E, DDIT4, PPP1R8, KRT1, PCDHGA5, EFNB2, CD72, VPS26A,
GABRB2, PPARD, SLC10A4, CASP7, DMRT3, PPP1R16B, LUZP4, PEBP4, INS-IGF2, TEAD1, NAPSA, IL4R, ADAR, FAM13A, LDLRAP1, AGFG1, RAB11FIP4, GVINP1, AASDHPPT, ENTPD2, RAX2, ILF2
